Ifngr2
Mus musculus, miEAA, NPInter mature

microRNAs (10):
mmu-miR-106a-5p, mmu-miR-10a-5p, mmu-miR-10b-5p, mmu-miR-17-5p, mmu-miR-18a-5p, mmu-miR-18b-5p, mmu-miR-20a-5p, mmu-miR-20b-5p, mmu-miR-665-3p, mmu-miR-93-5p
